Factor: TEAD3 (TEA domain transcription factor 3)
Species: Homo sapiens
Database: ChIP-Atlas target genes
Method: ChIP-seq peaks within 1 kb of the transcription start site, averaged over public experiments; at most 1,000 genes are listed

Genes ranked by mean peak score (1000):
GLIPR1L1, C18orf63, NEMF, TRUB1, ZNF169, TEAD1, NPAS4, ANKRD1, CFAP54, LATS2, DMKN, PKP4, TK1, MYL6, KRTAP3-1, POC1A, GINS1, MTRNR2L2, SLC12A5, NFYC, TEAD4, RBM17, PHACTR4, WTIP, SSR3,
DNAJB5, PTPN14, SKA2, PRR11, TMF1, STN1, IQSEC3, AMOTL2, SMPDL3A, MYL12B, CCN2, PRKCI, MTRNR2L8, TIGD2, KANK3, VGLL4, ALG10, FAM186A, TCTN3, XKR7, SEH1L, SERTAD2, ARHGEF17, KIFC3, TMEM200B,
ALG10B, HELZ, VEPH1, PCNP, KPTN, MYL12A, CREB3L2, MOGAT3, COBLL1, COQ5, EHBP1, HTR5A, SYNJ1, TGIF2, WWC2, FBXL18, FGA, MRPL44, SWAP70, SBDS, TAX1BP3, EMC6, SMC3, KLHDC7A, MTFR2,
EIF3M, CELSR3, CCDC59, CCL20, DAGLB, RCAN1, KNTC1, SYDE2, PDSS2, RPL27, ASNSD1, ASDURF, ZMYND11, SRARP, PPP4R3B, VAMP5, SLC7A6, COPS7B, ZNF439, AMT, PFKFB3, VTN, SARM1, MBIP, CLU,
ZCCHC4, THUMPD1, MAP3K13, RAB37, METTL24, THAP6, FASTKD1, SORL1, SH3TC2, TSPAN4, ZBTB38, UQCC4, MYO1H, RPS3A, GLRA1, PAPSS1, PHLPP1, MSANTD4, MBNL2, EIF2B3, EDC3, TREML1, ERLIN2, AVPI1, KCNAB2,
F7, CLVS1, NUTM2E, C2, CDK6, APPBP2, SIX5, CXXC1, ZBTB45, KLHL38, CFAP298-TCP10L, CFAP298, L1CAM, CHCHD3, RNF19A, RAD23B, NGEF, TBC1D22A, GHR, NAPG, SLFN12, KRTAP2-3, UQCRC2, SOWAHC, SEPTIN10,
MRPL55, WHR1, DXO, SLC45A4, MTIF2, COP1, DNAAF8, ANKS3, SLC35B1, NFKB1, ANLN, GRN, CPLX2, FABP3, SMNDC1, CNKSR1, TOMM20, IDH3B, CTRL, SERPINA11, LRP6, DTD2, FAM169A, GPATCH4, VARS2,
SUSD2, TMT1B, EPHA2, YTHDC1, ZNF609, CTDSP2, BLOC1S5, VCL, RASSF7, LMNTD2, WBP11, E2F6, C12orf60, MYH7, ZBED11, BCAM, IRF9, INSM2, THBS1, ATP8B2, AMMECR1L, SEC62, VWC2L, ARHGAP45, PPP2CB,
TLCD4-RWDD3, TLCD4, THOC3, MXRA7, FGD4, DMAC1, RARG, DNAAF11, GPATCH3, HEATR1, DDX18, CHGB, NUF2, LARP1, AJUBA, RPS13, PCYT2, BARHL1, PHKG2, TRAM1, ADGRF3, STAP2, CRLS1, COX16, AMACR,
POLR1F, PARG, DMTF1, MCCC1, SLC66A3, PACSIN2, TTC32, H4C8, PARP2, TRIM15, ZNF444, IGFALS, KDM4C, RALGAPB, GIPC1, ZNF181, PIP4K2B, DUSP3, SNRPC, SARS2, MRPS12, ZNF69, KIAA1217, ITGB1, FUNDC1,
NBEAL1, RPL5, CNN3, CENPB, CDC25B, DCP1A, MATCAP2, RIOK3, ETV4, TMEM106C, CDK19, AMD1, STAT1, FBXO38, HGS, ARL16, MATN3, SCNN1A, HDAC7, OTUD1, CCDC148, CAVIN2, PRMT5, JDP2, CBX8,
ZNF337, TSFM, DHRS3, CLDND1, PNO1, C1orf159, SF3A3, RNMT, MIMS1, ECHDC1, SMAD7, GORASP2, FRMD1, FKBP9, CEP350, FRMD3, ZCCHC8, APOL2, UGGT1, NR4A3, DENND2B, EPHA10, ERBB2, CCNQ, VTA1,
NMBR, IFTAP, EIF3F, SFR1, LYPLAL1, KDM1A, CSDE1, EXT1, ABCB8, TM9SF1, CDK11B, GLTPD2, ZNF385B, RC3H2, HRCT1, TNFRSF12A, CDK11A, ZNF391, CLTB, RSPH3, STAT3, CCDC150, FAM111A, SCAMP5, MAPK8IP2,
NME1-NME2, NME1, ZNF226, ZNF214, NLRP14, CXXC5, DYNC2I2, CYB5R4, PGC, CCNL1, UAP1, LRRC59, SNAP25, ATP5MF-PTCD1, ATP5MF, USF2, ZNF76, ZFYVE16, TMEM140, DPAGT1, ZNF56P, NDUFAF5, ESF1, NHLRC1, GTF2H2C_2,
GTF2H2C, CTDSPL2, CLDN14, PYROXD2, HIVEP2, WDR36, RMDN2, SNRPG, NUP153, UBXN4, GNE, TUBG2, SYDE1, NR4A1, DDX17, HNRNPL, ZNF140, MAMSTR, EXOC3L4, RRAS, YPEL3, RAB17, COPS8, MAPK6, SPAG7,
PRMT2, SRRM3, UEVLD, TMEM9, GRWD1, MRPS15, IFRD1, PNPLA6, LMF1, MTF2, LHFPL5, RHBDF1, INTS12, GSTCD, RPIA, KIF20A, BRD8, LIN54, DSP, CRCP, UBL7, KCTD11, CCND3, TRAF4, PRELID3A,
HPD, SPATA6L, PLPP6, KMT2E, LEAP2, MMD, HIBCH, STX16, ABCC6, MFNG, SMARCA2, MIEF2, MED20, BYSL, PDCD6IP, UNK, TRNAU1AP, NUS1, SYNJ2, STARD10, FBXO17, EPS8L2, DEAF1, SLMAP, RCL1,
CCDC107, ZC3H6, CYBA, C8orf33, NAT8, TMEM139, CSNK1G3, UGP2, GTF3C3, CRY1, RANBP3, KANSL1L, SYT8, LOX, SCNN1G, SLC7A5, LAMTOR5, FOSL2, WRN, PURG, MAPK14, DHCR24, SF3B6, RBM12, FAM228B,
CPNE1, RBBP5, SMO, NOC4L, DDX51, ZNG1B, KHDRBS1, GOT2, ZNF234, CSE1L, CORO1C, EMSY, CCDC138, NEDD4L, MRPS14, GTF2H2, PREPL, GPR39, FRA10AC1, CAMKMT, KATNA1, OPA1, POLR2J3, LRRC37A3, EXOC6B,
HDDC2, COXFA4, OSBP, MYADM, TTLL12, PRPF38B, JAML, TMEM170A, POT1, DOK4, WASHC2C, GRM1, GFOD1, SUFU, PUS10, PEX13, DNAJC22, ATP5MC2, ACTR1A, TMEM45A, KIF15, KIAA1143, CSTF1, AURKA, CLEC16A,
ZNF461, MKNK1, SIRT4, XRN2, TRIP4, TEFM, RAB10, ZNF696, PKD1L2, HNRNPD, TMEM186, TINAGL1, PMM2, NUP107, DYNC2I1, RIC8B, ZNF148, CDK5RAP1, SVIL, SACK1D, AP3S2, TNFAIP1, IFT20, CNTRL, SEC14L4,
MRPL12, SULT1A1, OARD1, NFYA, MOB1A, SCAMP3, PANK1, RTF2, HPS5, GTF2H1, ANKRD6, USPL1, HMGB1, CCL15, ZNF343, PNKD, ATAD2, RPS7, FAM227B, DTWD1, YBEY, MCM3AP, CCNT1, ANKS4B, PPP1R3D,
FAM217B, PEX3, MEMO1, ADAT2, HMGN4, SHANK2, MFF, AAR2, NBN, CNOT6, APBA1, MRPL19, GCNT2, UGT2A3, ATP6V1F, RNPC3, TPM3, LCORL, SNRPB2, PTGR2, TIMM10, SLC33A1, SELENOP, STXBP3, RAB5C,
PAPLN, NTSR2, IPO13, CCNB1, TMTC3, NEURL2, CEP290, RILPL1, HNRNPA1, CBX5, TBC1D19, NOL11, LDAH, ZBTB11, ZNF12, POLD4, PIK3R3, ZBTB47, WDR11, NOL7, TIGD1, EIF4E2, TSSC4, MEIS1, AARS2,
PSMC5, FTSJ3, NAA50, ATP6V1A, SHLD1, CCDC88A, MED23, FITM2, STX18, RPL38, CCN1, ITGB3BP, EFCAB7, SRBD1, MORC4, AOPEP, STX7, SETD3, CCNK, PLEKHM3, CASP7, UNC45A, JARID2, JUP, GPN3,
FAM216A, RBM28, CEACAM1, TMPRSS3, HEMK2, ABCA3, NDUFB6, LONP1, CATSPERD, ZSCAN9, REPIN1, POLRMT, TBCCD1, NANP, MRPS33, DNAJB11, CCDC90B, WIPI1, SF3B5, RNF207, JADE1, HMGB2, ZNG1E, SORT1, PPIL1,
ZNF165, TCFL5, GAS2L1, UBE4A, HSPA4L, WTAP, SOD2, IPO4, CDC16, CALD1, SLC30A5, PPIG, H4C3, PLK2, SNRPE, SAMD4B, REV3L, STIM2, RAD54L2, MMUT, CENPQ, SLC12A4, LRPPRC, ALS2, ULK4,
POLR3E, RMND1, HNMT, DCPH1, TJP2, HTRA2, ZC3H10, SCAND3, DGCR8, CFAP276, THRB, PAAF1, GDPD3, COA4, POR, MRPL45, RTN4, RNF43, CRB1, APRT, PRPSAP2, PLEKHF2, IFT38, ZNG1C, IL32,
PTCHD4, PRMT9, RPGR, FUT5, SURF6, ARL8B, OGDHL, NR1D2, NKIRAS1, MEA1, KLHDC3, SPAG16, MIA2, SCAF11, OPA3, CP, ZNG1A, ATP6V1H, ZSCAN30, RPL22, HPCA, CAP2, RHNO1, FOXM1, PCBP2,
RPL26L1, RAB1A, UBOX5, TUBE1, FASTKD5, FAM229B, NRL, DCAF11, RPTOR, MOB4, MFAP3, FAM114A2, PPARD, PDK2, CTSA, PTPN23, KANSL3, SST, ETNK1, ZNF781, SCAP, ZNF212, YRDC, CWF19L1, C1orf122,
SCFD1, ING1, F2RL1, TOX4, RPP40, RAB2B, LSR, CUTA, ITSN1, DLC1, CRYZL1, HSBP1L1, KIFBP, FAM161B, COQ6, UTP3, ST20-MTHFS, ELL2, AP2M1, PPFIBP1, RNF220, EIF2D, TRMT61B, RBM22, CHST15,
C1S, BAIAP2, TACO1, MED18, HBS1L, FAU, ENPP7, ZNF763, SCARB1, LEMD3, CAVIN1, ZNF230, LAMB2, COMMD2, UBAP2, MTERF1, DTNBP1, STX10, PPIP5K2, IER2, GIN1, KDM3A, XRCC5, NKIRAS2, NAB2,
KDM5A, CCDC77, ZNG1F, MAP3K3, CUTC, COX15, ATG7, DDX1, NRSN1, SPG11, ZNF219, TRIAP1, TMEM253, POLI, PAFAH2, HEATR5A, CFAP418, NABP1, ZNF23, CD2BP2, SLC37A4, LSM14A, ERICH2, ZNF843, SLCO2B1,
EIF4A3, CFAP20, ATXN2L, SMARCD2, PCM1, ACLY, STAMBP, RABGGTA, PIPOX, MCM7, FBXO42, AP4M1, ZBTB40, MYH7B, GSS, DRG2, CLYBL, ANGEL2, INTS10, FOXJ3, RPEL1, MAN2A2, HIPK1, CD36, WRNIP1,
TVP23B, TATDN3, NSL1, RNASEK, PRKCSH, ODAD3, TCIRG1, RFC1, SLC60A2, GOLGA8B, RPL31, NCOA5, CEP135, SRSF11, LRRC40, CTDP1, SSBP1, SLC7A6OS, PRMT7, EXOSC8, CWC25, SPRY1, KBTBD6, R3HDM2, MRPL10,
LRRC46, A2M, OSBPL8, DYNC1I2, LMO7, GJA10, TMEM230, SCNM1, LYSMD1, CYCS, IMP4, VMA22, CHMP4B, TTC31, SIK2, LARS1, POLG2, PTPN21, GPSM3, ATG4C, WDR45B, ZNF442, MACROH2A2, SMARCC2, SPOP,
PRICKLE4, FRS3, CARD9, TSN, TMEM59, POLR2H, EPC1, CPPED1, SPATA2, PRKCE, MRFAP1, GDAP1L1, FCHSD2, CST5, BCAR3, SPRYD7, MAP3K4, RPGRIP1L, MYLK3, FTO, CFLAR, NPAS1, NEURL4, KCTD3, GMCL1,
VPS4B, VKORC1, POLR2J, NDUFS3, KBTBD4, UBAP2L, SH2B1, LTAP1, SMPD3, MMP24, TRIM37, DDX19A, TBC1D5, SPMIP4, ZNF221, UBXN6, SHB, SDR39U1, ZNF286A, SNRPB, GOSR1, AFG3L2, SAR1B, NDUFAF6, CCR7,
MYCBP2, LAMP1, COX7A2, PTP4A1, ZNF491, TTC1, CNNM2, NPAT, H4C12, CDH12, ATM, AHR, ACACB, STARD9, SEC24A, RRN3, PDE12, COQ9, CIAPIN1, SLC17A5, SCRN3, METTL9, CIRSR, ZSCAN22, CHD8,
PPA2, NECAP2, FANCL, C19orf53, PROC, PLOD2, MNAT1, FAM107B, TSPAN10, NPLOC4, NFATC4, NFATC2IP, SYCE3, MSL2, IFNGR1, EOLA1, ZSCAN31, SEMA4G, RTTN, MDC1, DQX1, TJP1, HIF1AN, DNAH14, UTP18
